# PATU8988T

Organism: Homo sapiens
Source: Harmonizome dataset DepMap CRISPR Gene Dependency
Set type: cell line
Association: gene-cell line associations by sensitivity of cell line to gene knockdown
Measurement: relative cell proliferation

Pancreatic Adenocarcinoma cell line (Cancer Dependency Map)

Genes (1131):
ZNF846, PATE3, TSEN15, RPL39L, ZNF184, CHRNA6, PRELID2, ZNF627, TSHR, CLEC2B, BDKRB2, CTHRC1, CCDC152, RANBP17, GPR139, TMEM253, ABCC2, NIPSNAP2, KITLG, KLHL31, FBN1, FPR3, ZNF675, ZCCHC17, SLFN12,
ALPK2, ACSM6, ACP6, ECHS1, ZNF19, CYP2C18, BMP3, NLK, TP53TG5, SCP2D1, FRMD8, ZFP14, CCR7, CXCL10, SPESP1, ALDH1A3, OSBPL7, BTLA, CEACAM5, SACK1B, CARD18, CLEC2A, SNX11, PPEF2, ZNF37A,
FAIM, PCDHGA5, PLAAT3, LRRTM4, MS4A2, BSCL2, TMEM132D, DESI2, MBD5, IFIT1B, METTL18, PARP3, FGFBP1, C17orf107, SLC25A23, ACSF2, DKK4, GAP43, C16orf78, CHPT1, HIGD1C, UBXN11, EPHA6, IL10, ZNF518B,
LECT2, ZMIZ2, SENP7, FABP4, LRIT2, DLX3, CXXC4, ZNF302, VAMP2, GLP1R, DDO, AREL1, PABIR2, SIAE, MSL2, PTBP3, PPP1R17, IDH3B, FADS1, ZNF625, LEP, TMX3, U2AF1L4, CASQ2, BPIFA2,
ZNF121, ITIH4, KRT26, ZFP82, ZNF416, PRR27, CYGB, TAC4, SMARCA2, JPT1, ABCC3, ZCCHC7, AIM2, CPLX4, VPS13B, MGP, FAM9A, STRA6, TRIM33, LDHC, TTLL6, PLS3, GSG1, MMAB, POU6F2,
A2ML1, DPH5, OAZ3, CLDN8, SSBP2, GJC2, SPINK6, CYP4Z1, RFPL2, CLCNKA, ZNF354C, UNC5D, PHF11, GARIN6, LALBA, GCNT3, LPAR4, ZNF248, TMEM91, DNAAF19, CHRNA1, NTNG1, ZNF566, R3HDML, MAN1A1,
CHAC2, LMCD1, SEC11A, GPRC5B, KIRREL3, DENND1B, UGT2A3, ACY1, DDIAS, CNTN2, MYCBPAP, C9orf153, DEFB128, ODF2, GASK1A, USHBP1, PYROXD2, BRDT, MAGEB4, ANKRD30A, ZNF728, IRAK4, RMDN1, IZUMO3, TMEM100,
SAMD14, MS4A1, ILDR1, NAV3, GNG2, NEK8, DNAH7, ACOX3, PPP2R1B, WRAP53, TLR4, TIMM21, MS4A13, ABHD8, ARHGAP4, H4C6, ABHD14B, STPG4, NEK6, COL4A5, ZCWPW2, SUCLG2, SPACA3, NR3C2, PLA2G4E,
TNFAIP1, SEMG1, HGSNAT, KNOP1, LNP1, ZNF528, KIF2B, TMEM38B, SFTPA1, AGPAT2, LY96, PLXNA3, CDKL2, DDX17, POTEC, GALR2, PLA2G15, LRRN3, RHBDL2, DNAJA4, ALCAM, KHDRBS3, DEPDC4, IDE, KRTAP23-1,
LRRC18, TIMP2, HOXB1, GSTO2, TAS2R14, DNAJB8, RWDD1, C5AR2, ZEB1, DNAJC2, SLC5A12, GPR156, EPHX1, MRO, GYPC, ALS2, SPEM1, YES1, MTRES1, FASTKD3, ZNF541, NIPA2, TMEM225, ZNF69, ERGIC2,
CENPQ, C21orf91, CD80, KIAA1586, PTGDR, RSPO3, SYN3, C19orf38, SPHK1, MTMR2, BCAP29, ZFHX4, KRTAP9-9, PIK3C2A, PRR9, CLEC6A, MAD1L1, ZNF486, RNASE2, LHFPL7, SIRPG, FBXO6, TMEM45A, KCNE3, LUZP2,
FAM177B, ZNF33B, KIAA1755, TMIGD3, CFHR5, PHF10, FMO2, ELMOD2, SLC6A5, SVIP, TMEM33, ARRDC2, ZNF479, OPCML, RBBP7, CERS5, GPRC5D, KRT23, KRTAP25-1, PRXL2C, CASR, MNMIP1, FKBP1B, RD3, COL1A1,
MAGEA1, CAPZA2, MTNAP1, ADGRF1, CPA6, TFPI2, CHRM5, CA10, TENT2, IL22RA2, LSMEM2, HRH1, ZC2HC1A, APAF1, OMD, SEC14L6, KCNB2, TAF11, NCS1, SH3BGRL3, PIGA, SMAP1, GPX3, OASL, PGK2,
FLOT2, FAM117A, SP3, CBL, CHD1, ZNF43, HEBP1, MAGEB2, ZNF878, HELLS, N4BP2L1, FBXO40, TBX4, PARM1, ZNF140, BBS9, NIPA1, TM4SF20, MAGEB1, P2RY13, UBE2D2, SMIM14, VCF2, KRTAP4-5, ATL3,
CABP5, GATAD1, DAPK2, KRT37, DZANK1, CAMSAP2, SETD7, ENTREP2, NSUN5, IBTK, THNSL2, KRT31, HOXB2, MBD3L1, SNX6, KRT76, CBFA2T2, ANO10, C10orf62, MICU3, SCGB2A2, STARD10, PIK3CB, TGDS, POLR3G,
PCDHB8, GCSAM, CACNA1E, ZNF736, AADACL3, HMGCL, C19orf67, CREBBP, MYL3, JHY, ACKR1, KCTD9, PNCK, TMEM106B, ACADM, TNNI3K, SMIM15, N4BP1, CCNB3, SLC13A2, SLC49A4, KRT74, DRD1, DHRS13, CALHM4,
AKR1B10, SPATA7, SEC24B, CIBAR1, VDAC3, DAPP1, NLRP14, FXYD7, SESN1, ACADS, DRD4, CD200R1L, DNAH12, GSTA5, PPP1R42, CLIP3, OCIAD1, MTCH1, IFI27, ATP2B1, SUPT20H, C22orf23, TAPT1, SGSH, STAG1,
POLL, FAM111A, DNASE1L2, DSG3, ZNF420, CDK5R1, GDF6, ANKRD40, FMO5, ITPKB, MUC15, CBX8, NECAB2, UGT2B11, SERPINB13, RXRG, S1PR1, IFNA14, CADPS2, LIMD1, KRTAP9-6, TAS2R4, TYR, LCE6A, PGPEP1,
UGT1A5, ZNF181, C9orf152, RUFY1, LRP3, PILRB, SULF1, CLMB, GEM, CXCR3, PVALB, ATF3, MUC21, GUCY2D, BSPRY, POLR1D, GPRC5A, IFNAR1, RGS2, LRRC28, ANO3, UBL3, TMEM135, PRKAR2A, SLC5A9,
REXO1, PARPBP, DNAJB14, QKI, PIPOX, DCP2, HLA-DPB1, GPM6B, STAU1, INIP, GHITM, FAM194C, CIMIP6, ZNF596, STX8, KIF25, ADGRA2, ABCB5, CXCR5, RAD54B, BLID, ADAM32, LIPK, RBM18, HEG1,
ADAMTS14, EMC2, POGLUT3, NTPCR, NAP1L2, ZNF701, RAB22A, LILRA2, CHAD, MOSMO, PQBP1, NUDT2, LAMTOR5, TAFA2, STXBP2, UNC13C, ATG4D, PPP1R3A, RBPJL, ATMIN, ZBTB22, M6PR, PMS1, CARHSP1, FAM170B,
AASDHPPT, DMC1, PSPH, CDH9, AKAP19, BTG4, SERPINA7, MCC, ALKBH1, EHBP1, DUS3L, SYT9, MBIP, CD300LF, CAV3, RBFA, RAB3B, NREP, ST6GALNAC1, PDE5A, MMP3, GOLT1B, VWA7, PARN, ACSM2A,
GML, FAR2, TEF, ERBIN, RWDD2B, PRIMA1, SIRT6, HRH2, SUSD2, DNAJC5B, THUMPD3, TBC1D20, PTGES, JOSD2, CEMP1, HTRA4, PDK2, CNP, PATE1, CXorf66, KRTAP13-3, TMEM92, SGCA, HCLS1, HOXB6,
ZNF366, KRTAP1-4, CHFR, DOLPP1, PRODH, HIP1, BMP10, NXPH2, CCDC136, C12orf42, MYO1D, LGALS9, KIAA1210, FUBP1, ACOX1, CEACAM4, CEL, TMPRSS15, GMIP, SIGLEC12, PMEL, ATP5MK, KRT222, AUTS2, KRTAP20-1,
UBAC2, ZNF236, SMIM2, ZKSCAN8, CDCP2, KCNMA1, PTH2, ABL2, SLC2A3, SOCS2, CDKN2D, ARMC8, PLEKHA8, TAOK3, DDX31, TNNT3, CCNG2, GSTA3, FXYD4, MAPKAPK3, LRRC46, PINX1, ABHD6, ARHGAP35, TEX9,
ATAD5, RNF185, GPR107, USP1, ADH7, GNAT2, FOXR2, PDIA5, PLXNB1, CYP3A4, SLIT1, HTR1E, TMIGD2, MCFD2, HLA-DPA1, NUDT15, ASPHD2, OTULINL, CMTM5, GOSR1, NUDT7, PCDHA6, FEZF1, C1orf141, TMEM243,
STING1, TMEM256, ZNF90, ARHGAP33, DOK6, BEX2, GJB5, TMEM218, UFSP2, SLC30A5, MFAP2, POLN, SPA17, GSKIP, STAU2, MEGF11, LIG3, TAF7L, KCTD2, TESPA1, MINPP1, KRTAP3-2, ARFGEF2, ULK1, TIAM1,
MECR, ARHGAP15, ASB3, MMP1, NBL1, ZDHHC7, VSIG4, UBD, SLC25A17, DNAH10, MCAT, FUT9, ADGRG6, DPH6, ICAM2, DPH7, AVPR2, ORC2, POLB, IRAK1BP1, AK9, ASB12, ZNF727, SPINK9, ZSCAN22,
NAP1L4, KLHL9, SIVA1, LEFTY2, PTAR1, LHFPL5, PAGR1, KCNV2, RAB34, PLEKHF1, OTOG, SCN7A, LYAR, PNPO, UPK1B, CDA, INO80D, MED16, MCMDC2, RCCD1, DEFB129, FZD2, LRRC56, JKAMP, ZNF511,
CYP19A1, ARVCF, S100P, RAB27B, FYB2, FOXD2, CNNM2, PIGK, LRRC39, PIANP, ENTPD4, TEX38, PRDM13, H1-8, LGR5, LAMTOR1, DLX4, ATF1, NKX6-3, GHRH, UNC119, COQ3, BCL7A, FRAS1, SMIM12,
ZNF764, FAN1, EGLN1, SPACA7, H2AP, KCNC2, AMFR, MMP2, SEMA3D, BTG3, COQ10A, P2RY10, HLA-DQB1, SLC6A6, STPG3, THEM4, BMPER, TWSG1, EFS, CSHL1, DRAM2, SHOC1, CDON, SPRING1, ZNF821,
INTS13, KRT3, SIRAL1, ZNF837, GPRIN2, NEK3, COG5, TTC39A, MMAA, AKR7A3, LIG1, RNF126, GOT1L1, PAFAH2, TMC5, TRAT1, FGL1, GRIP1, TACC1, DPY19L2, CCR3, NAPEPLD, CLHC1, NDEL1, ACTL9,
FOXN1, GFRAL, SPP2, ESRP1, NEUROD4, TANC1, ARHGAP10, USP16, CREB3L1, EPHA5, NUDT5, JUN, KRT25, OGFOD2, LRRC8A, LAGE3, GABRB2, COX19, SLC9C1, CTIF, KCNIP1, POMGNT2, LYPD6, CD4, CFAP126,
SEZ6, FAM151A, ZCCHC12, GPR15, CFHR3, PRSS8, IGSF9B, TMEM150A, EXOC3L2, TSKS, MUSK, ARL13B, OPALIN, NR1D1, ITGB6, FMNL2, TBX22, METTL4, IL27RA, HEATR3, KRT10, SPCS1, COG7, PSG4, PTGS1,
CPO, BCL6B, DCAF8, CCDC97, PYGB, TYW3, CRISP1, DUOX1, HSD17B2, NPR1, MAST3, RBM7, ACAT1, SPINDOC, UNC5CL, ZNF699, TRMT6, TEDDM1, LEPR, FSCB, DIO1, MMP10, PCGF1, PLPP5, UBLCP1,
STAR, CD27, USP50, GCA, RND3, OSBP2, OXSM, PRODH2, TCP11L2, PGCKA1, GLT8D2, CHRM3, ASGR2, PNRC2, KDM1A, GRAMD1C, ATP1B2, THBS1, TMPRSS13, ENG, CHRNB3, ADAT2, IGLL5, TENT4B, IFT46,
CAVIN2, CAV2, ADAMTS8, SLFN11, DAXX, NME6, PALD1, PKIA, C3, ROBO4, GABRA3, TMCO6, SSX7, JAM2, ATP8A1, CCDC124, ELAVL4, UROC1, SVEP1, PCP4L1, EPB41L3, ODC1, ARL14EP, STIMATE, AP1S3,
RET, PICK1, TMED8, GALNT3, HMBS, ZNF32, S100A4, ACAD11, ALDH3A1, CHST8, TMEM14C, FAM184B, MYL6B, PIGZ, TRIM38, LYRM9, DNAJC16, IGFL3, PRR5L, TMEM220, RALB, TEX2, MICAL2, TAF13, NSMCE4A,
CHST6, PRSS22, MMGT1, GNB4, SOCS4, DNMT3B, CD1B, NRXN3, EEIG2, SFRP5, PLA2G3, CSTL1, TCEAL3, CDR2, SCO1, GPR4, AGT, DOLK, OLFML2B, ALG10B, CEACAM6, TRMT61A, CYB5B, SREBF1, PGM5,
GDAP1, GGTLC1, SLC12A6, CYP1A1, NPNT, CRYBA1, DUSP21, HNRNPAB, NUP62CL, TSLP, SNTG2, CFAP299, FAHD2B, INSL6, STX1B, NKAIN1, TMEM273, REXO4, CXCR6, HPRT1, APCS, SENP1, VAV2, SYT14, ZNF510,
DNASE1L1, EPN3, TMEM31, TMEM263, GGT5, SFTPA2, LRRK2, SLC4A10, CNIH4, AJAP1, CRISP2, FBXW8, AIFM3, C1D, GPR55, MYO18A, PIGF, SUPT3H, ETV3, EMC6, TANC2, ITPRID2, MTF1, PYY, SCN2B,
IQCF2, OCIAD2, POFUT2, NSMAF, PRAME, SLC17A8, FIGLA, CLN3, FCN3, SLC34A1, ICA1, GOLGA3, ACTL6B, GAB2, FXYD3, KIF21B, BCL9L, FBXL3, CDH19, BECN1, SKAP1, APOF, LDHB, INCA1, TCEA1,
ARHGEF37, TULP1, TCAIM, ZBTB1, RASD1, DPH1, KRT84, MYOZ2, CYP4F2, NCALD, KDM1B, RETNLB, TVP23A, SH3BP1, RAB3GAP2, C1orf52, PCYT1B, ATP6V0D2, NDP, MEGF9, HAS3, RNF111, MOSPD2, AP1S2, ARID4B,
POMGNT1, COL2A1, ATOSB, AVPI1, ACTC1, WDR62, PRKCB, TADA1, ZFP57, YY2, TBC1D8B, TAF5L, ACSF3, SLC75A1, TIPE3, GPRIN3, NTS, CAVIN4, YLPM1, ARHGEF28, TDRD1, PTH2R, KCNH8, CBLB, GLIS2,
FOXB1, NANP, GPR32, SEBOX, HIGD1A, LRRC59, GFAP, SMYD2, LDHA, NRXN2, MACROD2, SLC5A8, TSGA10, TAF3, HMG20A, PLXNA1, BBS5, ZKSCAN1, FTO, ATXN7L3, EIF4E3, HOMER1, LRCH4, TMCO5A, DRICH1,
OCSTAMP, NAF1, ISCA1, CA2, SYNPO2L, KCNJ2

Link: https://depmap.org/portal/cell_line/ACH-000023
